Organism: Rattus norvegicus
Source: Gene Ontology annotations
Aspect: biological process
Evidence codes: IBA biological aspect of ancestor; IDA direct assay; IEA electronic annotation; IMP mutant phenotype; ISO sequence orthology

Genes annotated directly (15):
- Ednrb (endothelin receptor type B): involved in, IMP PMID:17585504
- Gucy1a1 (guanylate cyclase 1 soluble subunit alpha 1): acts upstream of or within, ISO | involved in, IEA; IBA; ISO
- Gucy1a2 (guanylate cyclase 1 soluble subunit alpha 2): involved in, IEA
- Gucy1b1 (guanylate cyclase 1 soluble subunit beta 1): involved in, IEA; IBA; ISO
- Gucy1b2 (guanylate cyclase 1 soluble subunit beta 2): involved in, IEA
- Gucy2c (guanylate cyclase 2C): involved in, IBA
- Gucy2d (guanylate cyclase 2D): involved in, IDA PMID:11580282; IBA
- Gucy2e (guanylate cyclase 2E): involved in, IEA; IBA; ISO
- Gucy2f (guanylate cyclase 2F): involved in, IEA; IBA
- Gucy2g (guanylate cyclase 2G): involved in, IBA; IEA
- Nppa (natriuretic peptide A): acts upstream of, ISO | involved in, IMP PMID:10559136; IDA PMID:12217425; IDA PMID:12608696; IBA
- Nppb (natriuretic peptide B): acts upstream of, ISO | involved in, IBA
- Nppc (natriuretic peptide C): acts upstream of, ISO | involved in, IDA PMID:12746286; IDA PMID:14691198; IBA
- Npr1 (natriuretic peptide receptor 1): involved in, IBA; IEA; ISO
- Npr2 (natriuretic peptide receptor 2): acts upstream of, ISO | involved in, IDA PMID:14691198; IBA; IEA

Complexes and other annotated entities (1):
- ANPR-A receptor complex: involved in, IEA

GO term: cGMP biosynthetic process
The chemical reactions and pathways resulting in the formation of cyclic GMP, guanosine 3',5'-phosphate.
Identifier: GO:0006182
Synonyms: cGMP anabolism; cGMP biosynthesis; cGMP formation; cGMP synthesis
Parent terms: is a purine ribonucleotide biosynthetic process; is a cyclic nucleotide biosynthetic process; is a cGMP metabolic process
